Set: increased megakaryocyte cell number
Species: Mus musculus (genes given as human orthologs)
Database: Harmonizome dataset MPO Gene-Phenotype Associations
Description: greater number of giant cells 50 to 100 micron in diameter, with a greatly lobulated nucleus, found in the bone marrow; mature blood platelets are released from its cytoplasm (Mammalian Phenotype Ontology, MP_0008254)
Link: http://www.informatics.jax.org/searches/Phat.cgi?id=MP:0008254
Set type: phenotype
Association: gene-phenotype associations from phenotyping studies of knockout mice
Measurement: association by various assays depending on phenotype

Genes (38):
- BMAL1 (basic helix-loop-helix ARNT like 1)
- PSTPIP2 (proline-serine-threonine phosphatase interacting protein 2)
- SIRPA (signal regulatory protein alpha)
- IL6ST (interleukin 6 cytokine family signal transducer)
- WDR1 (WD repeat domain 1)
- KIT (KIT proto-oncogene, receptor tyrosine kinase)
- DCC (DCC netrin 1 receptor)
- STIM1 (stromal interaction molecule 1)
- MYH9 (myosin heavy chain 9)
- CHD2 (chromodomain helicase DNA binding protein 2)
- RASA3 (RAS p21 protein activator 3)
- INCA1 (inhibitor of CDK, cyclin A1 interacting protein 1)
- RB1 (RB transcriptional corepressor 1)
- IL2RG (interleukin 2 receptor subunit gamma)
- JAK2 (Janus kinase 2)
- CREBBP (CREB binding lysine acetyltransferase)
- FLT3 (fms related receptor tyrosine kinase 3)
- PROS1 (protein S)
- SOS1 (SOS Ras/Rac guanine nucleotide exchange factor 1)
- VHL (von Hippel-Lindau tumor suppressor)
- GATA1 (GATA binding protein 1)
- EP300 (EP300 lysine acetyltransferase)
- NCOR2 (nuclear receptor corepressor 2)
- TBXT (T-box transcription factor T)
- BCL2L1 (BCL2 like 1)
- NFE2 (nuclear factor, erythroid 2)
- VASP (vasodilator stimulated phosphoprotein)
- TCIRG1 (T cell immune regulator 1, ATPase H+ transporting V0 subunit a3)
- MYB (MYB proto-oncogene, transcription factor)
- SH2B3 (SH2B adaptor protein 3)
- NQO1 (NAD(P)H quinone dehydrogenase 1)
- ESR2 (estrogen receptor 2)
- DIDO1 (death inducer-obliterator 1)
- ABCG5 (ATP binding cassette subfamily G member 5)
- NBEAL2 (neurobeachin like 2)
- SPRED2 (sprouty related EVH1 domain containing 2)
- HPRT1 (hypoxanthine phosphoribosyltransferase 1)
- MPIG6B (megakaryocyte and platelet inhibitory receptor G6b)
